Set: calcium channel activity
Species: Homo sapiens
Database: Harmonizome dataset GO Molecular Function Annotations 2025
Description: Catalysis of facilitated diffusion of a calcium ion (by an energy-independent process) involving passage through a transmembrane aqueous pore or channel without evidence for a carrier-mediated mechanism. (Gene Ontology, GO_0005262)
Link: http://amigo.geneontology.org/amigo/term/GO:0005262
Set type: molecular function
Association: gene-molecular function associations from curated gene annotations
Measurement: association by literature curation

Genes (98):
ANO9, CACHD1, CACNA1A, CACNA1B, CACNA1C, CACNA1D, CACNA1E, CACNA1F, CACNA1G, CACNA1H, CACNA1S, CACNA2D1, CACNA2D2, CACNA2D3, CACNA2D4, CACNB1, CACNB2, CACNB3, CACNB4, CACNG2, CACNG3, CACNG4, CACNG5, CACNG6, CACNG7,
CACNG8, CATSPER1, CATSPER2, CATSPER3, CATSPER4, CHRFAM7A, CUL5, ENTHD1, FAIM2, GHITM, GPRIN1, GRIN3B, GRINA, ITGAV, MCOLN1, MCOLN2, MCOLN3, MCU, NALF1, NALF2, NCS1, OPRM1, ORAI1, ORAI2, ORAI3,
P2RX1, P2RX4, PANX1, PANX3, PKD1, PKD1L1, PKD1L2, PKD1L3, PKD2L1, PKD2L2, PKDREJ, PRKD2, PSEN1, RYR1, RYR2, SEC61A1, SLC24A1, SLC24A3, SLC24A4, SLC24A5, STIM2, TMBIM1, TMBIM4, TMBIM6, TMC1,
TMC2, TMCO1, TPCN2, TRPA1, TRPC1, TRPC3, TRPC4, TRPC4AP, TRPC5, TRPC6, TRPC7, TRPM1, TRPM2, TRPM3, TRPM6, TRPM7, TRPM8, TRPV1, TRPV2, TRPV3, TRPV4, TRPV5, TRPV6
